Organism: Macaca mulatta
Source: Gene Ontology annotations
Aspect: molecular function
Evidence codes: IBA biological aspect of ancestor; IEA electronic annotation

Genes annotated directly: enables, IBA (6):
A0A1D5RJZ6, CMKLR1, FPR1, FPR2, FPR3, GPR33

Genes annotated directly: enables, IEA (5):
C3AR1, C5AR1, C5AR2, CR1, CR2

GO term: complement receptor activity
Combining with any component or product of the complement cascade and transmitting the signal from one side of the membrane to the other to initiate a change in cell activity.
Identifier: GO:0004875
Parent terms: is a transmembrane signaling receptor activity; is a immune receptor activity
Child terms with annotated genes: complement component C3a receptor activity (1); complement component C5a receptor activity (3)
